transport vesicle
Gallus gallus, Gene Ontology annotations

Any of the vesicles of the constitutive secretory pathway, which carry cargo from the endoplasmic reticulum to the Golgi, between Golgi cisternae, from the Golgi to the ER (retrograde transport) or to destinations within or outside the cell.

Identifier: GO:0030133
Synonyms: constitutive secretory pathway transport vesicle
Parent terms: is a cytoplasmic vesicle; part of endomembrane system
Child terms with annotated genes: trans-Golgi network transport vesicle (29); transport vesicle membrane (129); exocytic vesicle (130)
Aspect: cellular component
Evidence codes: IBA biological aspect of ancestor; IEA electronic annotation; ISS sequence or structural similarity

Genes annotated directly (3):
- KCNQ1 (potassium voltage-gated channel subfamily Q member 1): is active in, IEA
- CHP1 (calcineurin like EF-hand protein 1): located in, ISS
- RAB11A (RAB11A, member RAS oncogene family): is active in, IBA

Genes annotated directly: located in, IEA (29):
WFS1 TNFAIP6 CUBN EXOC4 CRISPLD2 YIPF3 OVCH2 SYT13 LAPTM5 BLOC1S5 ATP13A2 PCSK1 NMNAT2 PLEKHF2 PAMR1 CHGA EXOC3L1 FGFRL1 PCOLCE2 CAV2 NRSN1 TMEM168 SSPN FGFR4 MFRP
GALNT15 NTS FGFR3 C1QTNF5

Genes annotated directly: is active in, IBA | located in, IEA (4):
AP1AR, NRSN2, BLOC1S6, ANKRD27

Further genes annotated to more specific terms (196):
PICALML, SV2C, TMEM163, AP1M1, AP1G1, CLRN1, PICK1, SNTB2, GRIN2B, SLC18B1, KIRREL3, STEAP2, SYPL2, SVOP, A0A8V0Y343, SLC30A3, DISC1, PEF1, SEPTIN4, RAB8B, TRAPPC4, SYN3, SYTL2, SLC30A8, ATP6V1G1,
SYT1, CLTCL1, ATP6V0A1, ATP6AP2, SYT10, SEC31A, SYNGR2, A0A8V1AB59, CPLX3, SEC16B, SYT15, MCTP1, BORCS5, BCL2L1, BDNF, SLC5A7, BIN1, SYT12, A0A8V1ABB1, RAB8A, CLTC, VTI1A, PAM, SYTL5, SYT17,
VTI1B, PHAF1, SCG3, UNC13D, SV2B, STX17, TAFA4, VAMP7, COPS5, LAMP5, KIF1B, A0A8V0Z2H4, SLC17A5, SYNRG, SEC31B, SYT11, PARK7, CLBA1, RASSF9, USO1, PTPRN, CADM1, SLC35G2, SAR1A, AP2M1,
CLTA, SLC30A5, CPE, SEC22B, NGF, SNAP25, SEC16A, SNAP91, RPH3AL, LOC415414, UNC13A, PTPRD, LOC107049953, STON2, UBE3A, ITPR3, GIPC1, RAB3A, RAC1, PDCD6, PHF24, LOC107050649, SYP, AP1S2, DLG2,
AMPH, DNM1L, ATP7A, DNAJC5, RAB3C, SLC35D3, SYT4, SEC24C, TPRG1L, SYNGR1, A0A8V0ZNI0, CA4, SLC35F1, STON1, SLC18A3, ATP6V0C, SYT7, SYT8, AP4B1, PPT1, SLC40A1, SPRED2, OTOF, AP2B1, ATM,
GOSR2, SYT6, LRRK2, SLC32A1, AFTPH, STX1A, ITPR1, ARPC2, GOPC, ROGDI, SEC24B, SYPL1, PICALM, SYTL2L, LAMP1, SCAP, TRIM9, RPH3A, DTNBP1, MYH10, KIF1A, RAB26, SLC17A8, ECE2, ATP6V1G3,
SYTL4, ITPR2, SYTL3, COPS4, VMA21, NCSTN, SV2A, SREBF1, SREBF2, MCTP2, SYTL1, SEC23B, SCAMP5, CLTB, SEC23IP, SLC6A17, AP1B1, RAB10, SEC24D, SORT1, SEPTIN2L, SYT2, IGF2R, SEPTIN6, IGF1,
SORL1, AP1S3, MYH9, TOR1A, DMXL2, ICA1, SYN2, SLC18A2, TGOLN2, SEC24A, PTPRS, SEC23A, FURIN, A0A8V0X654, TSNARE1, STX10, ANP32E, ATP6V1B2, CDC50A, TMEM230, SYT9
